# atp

Organism: Homo sapiens
Source: Harmonizome dataset Phosphosite Textmining Biological Term Annotations
Set type: biological term
Association: protein-biological term associations by occurrence of biological term in abstracts of publications describing phosphosite on protein
Measurement: association by text-mining

Genes (208):
ABCC8, ACACA, ACACB, ACLY, AKT1, AKT2, AKT3, ALDOA, ALDOB, AQP2, ATM, ATP1A1, ATP2A1, ATP5F1B, ATP5PD, ATP7B, BAD, BLVRA, BRAF, BTK, BUB1B, CACNB2, CAD, CAMK1, CAMK2A,
CAMK2G, CANX, CASK, CASP9, CDC37, CDK1, CDK11B, CDK2, CDK7, CDK9, CERK, CFL1, CFTR, CHCHD3, CHEK2, CHKA, CHRNA4, CKM, CNGB3, COX4I1, COX5A, COX5B, COX7C, CPT1A, CREB1,
CRTC2, CSF1R, CTNND1, CTPS1, CTPS2, CYCS, DCK, DCTN1, DNM1L, DSTN, EEF2, EGFR, EIF2S1, EIF4EBP1, ELAVL1, ENPP1, ENPP2, ESR1, FXYD1, GABRG2, GBF1, GCK, GJA1, GNAT1, GRIA1,
GRIN2B, GRK1, GRK7, GSK3B, H1-2, H2AX, H3C1, HDAC5, HK2, HNRNPK, HSP90AA1, HSPA5, IGF1R, IKBKB, IKBKE, INSR, IRAK4, IRS1, ITPR1, JAK2, JAK3, JUN, KCNB1, KCNJ1, KCNJ11,
KCNMA1, KCNN4, KDELR1, KIF22, LDHA, LGALS3, LIPE, MAP2K1, MAP3K5, MAP3K7, MAPK1, MAPK12, MAPK14, MAPK3, MAPK8, MAPKAP1, MED1, MT-CO2, MTOR, MYL12B, MYLK, MYO6, NBN, NCOA3, NDUFV2,
NFKBIA, NME1, NOS3, NPR1, NPR3, NRXN1, NTRK1, NTRK2, P2RX1, P2RX2, P2RX3, PACS2, PACSIN1, PAK2, PBK, PDGFRB, PDHA1, PDK1, PFKFB1, PFKFB2, PFKL, PI4KB, PITPNA, PKN1, PLA2G4A,
PLK1, POLR2A, PPARA, PPP1CA, PRKAA1, PRKAA2, PRKACA, PRKCA, PRKCB, PRKCD, PRKCE, PRKCQ, PRKD1, PTK2, RAF1, RALA, RB1, RBM17, RET, RIGI, RNF7, RPA2, RPS6, RPS6KB1, RPTOR,
RYR2, SDHA, SHC1, SLC6A4, SMC1A, SRC, STAR, STAT5A, STC2, SYN1, SYN2, SYN3, TBK1, TEK, TH, TNNI3, TNP2, TP53, TRPM4, TRPM6, TRPV1, TRPV6, TXK, TYK2, UPF1,
VASP, VCP, VDAC1, VIM, VRK1, VTN, YES1, YWHAZ
